# regulation of translation in response to endoplasmic reticulum stress

Organism: Homo sapiens
Source: Gene Ontology annotations
Aspect: biological process
Evidence codes: IDA direct assay; IMP mutant phenotype

Modulation of the frequency, rate or extent of translation as a result of endoplasmic reticulum stress.

Genes annotated directly (2):
- PPP1R15A (protein phosphatase 1 regulatory subunit 15A): involved in, IDA PMID:21518769
- EIF2S1 (eukaryotic translation initiation factor 2 subunit alpha): involved in, IMP (part of response to endoplasmic reticulum stress) PMID:18508033

Further genes annotated to more specific terms (8):
- DDX3X (DEAD-box helicase 3 X-linked)
- DNAJC3 (DnaJ heat shock protein family (Hsp40) member C3)
- EIF2AK3 (eukaryotic translation initiation factor 2 alpha kinase 3)
- EIF4G1 (eukaryotic translation initiation factor 4 gamma 1)
- MAP3K20 (mitogen-activated protein kinase kinase kinase 20)
- NCK1 (NCK adaptor protein 1)
- NCK2 (NCK adaptor protein 2)
- SESN2 (sestrin 2)

Identifier: GO:0036490
Synonyms: regulation of translation in response to ER stress
Parent terms: is a regulation of translation in response to stress; part of response to endoplasmic reticulum stress
Child terms with annotated genes: regulation of translation initiation in response to endoplasmic reticulum stress (4); positive regulation of translation in response to endoplasmic reticulum stress (5); negative regulation of translation in response to endoplasmic reticulum stress (3)
